1st branchial arch mandibular component mesenchyme
Mus musculus, Alliance of Genome Resources curated wild-type expression

Identifier: EMAPA:16385
Parent terms: is a 1st branchial arch mesenchyme; part of 1st branchial arch mandibular component
Child terms with annotated genes: 1st branchial arch mandibular component mesenchyme derived from head mesoderm (7); 1st branchial arch mandibular component mesenchyme derived from neural crest (23)
Aspect: anatomical structure

Genes expressed here (89):
- Ptch1 (patched 1): (TS18, RNA in situ) PMID:9769173
- Tbx22 (T-box 22): (TS17, RNA in situ) PMID:12412015
- Alx3 (aristaless-like homeobox 3): (TS17, RNA in situ) PMID:11532916
- Egf (epidermal growth factor): (TS17, RT-PCR) PMID:1898268
- Tshz1 (teashirt zinc finger family member 1): (TS16, RNA in situ) PMID:11668608; (TS15, RNA in situ) PMID:11668608; 1 more
- Elk3 (ETS transcription factor ELK3): (TS17, RNA in situ) PMID:11287193
- Myod1 (myogenic differentiation 1): (TS17, immunohistochemistry) PMID:10794165; (TS17, RNA in situ) PMID:8076526
- Mta1 (metastasis associated 1): (TS17, RT-PCR) PMID:33013468
- Numa1 (nuclear mitotic apparatus protein 1): (TS17, RT-PCR) PMID:33013468
- Lmo4 (LIM domain only 4): (TS16, RNA in situ) PMID:9736723; (TS14, RNA in situ) PMID:9736723
- Cd248 (CD248 antigen, endosialin): (TS15, knock-in reporter) PMID:21402174; (TS17, knock-in reporter) PMID:21402174
- Shh (sonic hedgehog signaling molecule): (TS17, RNA in situ) PMID:8651887
- Itm2a (integral membrane protein 2A): (TS17, RNA in situ) PMID:11461004
- Gli1 (GLI-Kruppel family member GLI1): (TS18, RNA in situ) PMID:9769173
- Myog (myogenin): (TS17, RNA in situ) PMID:8076526
- Msx1 (msh homeobox 1): (TS18, RNA in situ) PMID:1680043; (TS18, RNA in situ) PMID:1358591; 5 more
- Sema3a (sema domain, immunoglobulin domain (Ig), short basic domain, secreted, (semaphorin) 3A): (TS17, RNA in situ) PMID:15604101
- Slain2 (SLAIN motif family, member 2): (TS17, RT-PCR) PMID:33013468
- Smo (smoothened, frizzled class receptor): (TS18, RNA in situ) PMID:21859383; (TS18, immunohistochemistry) PMID:21859383
- Mid1 (midline 1): (TS17, RNA in situ) PMID:26788540
- Nucleolin (nucleolin multifunctional protein): (TS18, RNA in situ) PMID:17562718
- Dlx5 (distal-less homeobox 5): (TS17, RNA in situ) PMID:15306564; (TS14, RNA in situ) PMID:7907794; 1 more
- Fgfr1 (fibroblast growth factor receptor 1): (TS15, RNA in situ) PMID:1321062
- Set (SET nuclear proto-oncogene): (TS17, RNA in situ) PMID:11461004
- Hsp90aa1 (heat shock protein 90, alpha (cytosolic), class A member 1): (TS18, RNA in situ) PMID:12495215
- Etl4 (enhancer trap locus 4): (TS15, knock-in reporter) PMID:9706697
- Dnaja1 (DnaJ heat shock protein family (Hsp40) member A1): (TS18, RNA in situ) PMID:12495215
- Tfap2a (transcription factor AP-2, alpha): (TS17, RNA in situ) PMID:1989904
- Cyp26c1 (cytochrome P450, family 26, subfamily c, polypeptide 1): (TS15, RNA in situ) PMID:12915310
- Lef1 (lymphoid enhancer binding factor 1): (TS17, RNA in situ) PMID:25545010
- Smad9 (SMAD family member 9): (TS15, immunohistochemistry) PMID:15936012
- Foxf2 (forkhead box F2): (TS15, RNA in situ) PMID:14745957; (TS17, RNA in situ) PMID:14745957
- Dlx3 (distal-less homeobox 3): (TS15, RNA in situ) PMID:10625532
- Prrx2 (paired related homeobox 2): (TS17, knock-in reporter) PMID:9729491; (TS17, RNA in situ) PMID:11520673; 1 more
- Prdm1 (PR domain containing 1, with ZNF domain): (TS18, immunohistochemistry) PMID:12204275
- Smad1 (SMAD family member 1): (TS15, immunohistochemistry) PMID:15936012
- Gata3 (GATA binding protein 3): (TS17, RNA in situ) PMID:15306564
- Foxc1 (forkhead box C1): (TS17, immunohistochemistry) PMID:26718006; (TS16, immunohistochemistry) PMID:26718006
- Rarg (retinoic acid receptor, gamma): (TS14, RNA in situ) PMID:1849812
- Smad5 (SMAD family member 5): (TS15, immunohistochemistry) PMID:15936012
- Pitx2 (paired-like homeodomain transcription factor 2): (TS17, RNA in situ) PMID:9539779
- Crabp2 (cellular retinoic acid binding protein II): (TS15, RNA in situ) PMID:1333403
- Frzb (frizzled-related protein): (TS18, RNA in situ) PMID:30256452
- Hspa8 (heat shock protein family A (Hsp70) member 8): (TS18, RNA in situ) PMID:12495215
- Alx4 (aristaless-like homeobox 4): (TS17, RNA in situ) PMID:15936012; (TS17, RNA in situ) PMID:18572160
- Lhx6 (LIM homeobox protein 6): (TS17, RNA in situ) PMID:15936012; (TS17, RNA in situ) PMID:18572160
- Itgb5 (integrin beta 5): (TS15, RNA in situ) PMID:11936189; (TS17, RNA in situ) PMID:11936189
- Tmsb10 (thymosin beta 10): (TS17, RNA in situ) PMID:24623079; (TS15, RNA in situ) PMID:8925915
- Tor1aip2 (torsin A interacting protein 2): (TS17, RNA in situ) PMID:20623326
- Plod2 (procollagen lysine, 2-oxoglutarate 5-dioxygenase 2): (TS17, RT-PCR) PMID:33013468
- Mylpf (myosin light chain, phosphorylatable, fast skeletal muscle): (TS17, RNA in situ) PMID:8076526
- Sorbs1 (sorbin and SH3 domain containing 1): (TS17, RT-PCR) PMID:33013468
- Sulf2 (sulfatase 2): (TS17, RNA in situ) PMID:18213582
- Shox2 (SHOX homeobox 2): (TS18, RNA in situ) PMID:11520673; (TS17, RNA in situ) PMID:11520673
- Dkk1 (dickkopf WNT signaling pathway inhibitor 1): (TS17, RNA in situ) PMID:25545010; (TS17, RNA in situ) PMID:15759274
- Rbp1 (retinol binding protein 1, cellular): (TS14, RNA in situ) PMID:1849812
- Nog (noggin): (TS15, knock-in reporter) PMID:11784076; (TS16, RNA in situ) PMID:11784076
- Prrx1 (paired related homeobox 1): (TS17, RNA in situ) PMID:11520673; (TS15, RNA in situ) PMID:15936012; 1 more
- Gja1 (gap junction protein, alpha 1): (TS17, immunohistochemistry) PMID:18946008
- Mid2 (midline 2): (TS17, RNA in situ) PMID:26788540
- Crabp1 (cellular retinoic acid binding protein I): (TS15, RNA in situ) PMID:10625532; (TS15, RNA in situ) PMID:1333403; 3 more
- Lrrfip2 (leucine rich repeat (in FLII) interacting protein 2): (TS17, RT-PCR) PMID:33013468
- Satb2 (special AT-rich sequence binding protein 2): (TS17, RNA in situ) PMID:21089028
- Cux2 (cut-like homeobox 2): (TS17, RNA in situ) PMID:12971989
- Spry1 (sprouty RTK signaling antagonist 1): (TS17, RNA in situ) PMID:10498682
- Bmp2 (bone morphogenetic protein 2): (TS17, RNA in situ) PMID:8651889
- Dkk3 (dickkopf WNT signaling pathway inhibitor 3): (TS17, RNA in situ) PMID:15759274
- Dlx2 (distal-less homeobox 2): (TS17, RNA in situ) PMID:9392510; (TS17, RNA in situ) PMID:15306564; 7 more
- Osr2 (odd-skipped related 2): (TS18, RNA in situ) PMID:11520675; (TS16, RNA in situ) PMID:11520675
- Lhx8 (LIM homeobox protein 8): (TS17, RNA in situ) PMID:18572160; (TS17, RNA in situ) PMID:9834185
- Dlx6 (distal-less homeobox 6): (TS17, RNA in situ) PMID:15306564; (TS14, RNA in situ) PMID:7907794
- Mecom (MDS1 and EVI1 complex locus): (TS15, RNA in situ) PMID:9256345
- Rspo2 (R-spondin 2): (TS17, RNA in situ) PMID:32457899
- Bmp4 (bone morphogenetic protein 4): (TS15, RNA in situ) PMID:8651889
- Stra6 (stimulated by retinoic acid gene 6): (TS15, RNA in situ) PMID:9203140
- Barx1 (BarH-like homeobox 1): (TS17, RNA in situ) PMID:15936012; (TS17, RNA in situ) PMID:9707326; 2 more
- Msx2 (msh homeobox 2): (TS18, RNA in situ) PMID:1358591; (TS17, RNA in situ) PMID:9541203; 2 more
- Daam2 (dishevelled associated activator of morphogenesis 2): (TS15, RNA in situ) PMID:15533824; (TS17, RNA in situ) PMID:15533824
- Nbl1 (NBL1, DAN family BMP antagonist): (TS15, RNA in situ) PMID:9831647; (TS17, RNA in situ) PMID:9831647
- Axin2 (axin 2): (TS18, RNA in situ) PMID:15042511; (TS17, knock-in reporter) PMID:19653310
- Hand2 (heart and neural crest derivatives expressed 2): (TS17, RNA in situ) PMID:22595513
- Dkk2 (dickkopf WNT signaling pathway inhibitor 2): (TS17, RNA in situ) PMID:15759274
- Ets1 (Ets proto-oncogene 1, transcription factor): (TS18, RNA in situ) PMID:8179996
- Smarcad1 (SNF2 related chromatin remodeling ATPase with DExD box 1): (TS16, RNA in situ) PMID:1489724
- Col3a1 (collagen, type III, alpha 1): (TS17, RNA in situ) PMID:8785585
- Pitx1 (paired-like homeodomain transcription factor 1): (TS17, RNA in situ) PMID:18082678; (TS17, RNA in situ) PMID:10625557; 6 more
- Map3k5 (mitogen-activated protein kinase kinase kinase 5): (TS15, RNA in situ) PMID:17602894; (TS17, RNA in situ) PMID:17602894
- Cdh11 (cadherin 11): (TS15, RNA in situ) PMID:7750650; (TS18, RNA in situ) PMID:7750650; 1 more
- Sulf1 (sulfatase 1): (TS17, RNA in situ) PMID:18213582

Further genes annotated to more specific terms (19):
Cdh6, Tfap2c, Daam1, Myh6, Nkx3-2, Pbx1, Snai2, Tbx1, Slc19a1, Tcf21, Foxd1, Adamts9, Maf, Isl1, Plagl1, Yap1, Dusp6, Gsc, Hoxa3
